Congenital Heart Defects, Multiple Types, 9
Rattus norvegicus, Rat Genome Database disease ontology annotations

A disease characterized by common arterial trunk (truncus arteriosus communis) in most patients, associated with other cardiac defects, including tetralogy of Fallot, interrupted aortic arch, right aortic arch, ventricular hypoplasia, and hypoplastic left heart, as well as other vascular and valvular anomalies. Caused by homozygous or compound heterozygous mutation in the PLXND1 gene on chromosome 3q22.

Identifier: DOID:9006145
Synonyms: CHTD9; PLXND1-RELATED CONDITION
Parent terms: is a Congenital Heart Defects, Multiple Types
Evidence codes: ISO sequence orthology

Genes annotated directly (1):
- Plxnd1 (plexin D1): ISO from OMIM; ISO from ClinVar PMID:25741868
